GO term: BMP receptor activity
Species: Gallus gallus
Database: Gene Ontology annotations
Description: Combining with a member of the bone morphogenetic protein (BMP) family, and transmitting a signal across the plasma membrane to initiate a change in cell activity.
Identifier: GO:0098821
Parent terms: is a transmembrane receptor protein serine/threonine kinase activity
Aspect: molecular function
Evidence codes: IEA electronic annotation

Genes annotated directly (1):
- LOC101751669 (hemojuvelin-like): contributes to, IEA

Genes annotated directly: enables, IEA (5):
- ATVR1 (serine/threonine-protein kinase receptor)
- BMPR2 (bone morphogenetic protein receptor type 2)
- BMPR1B (bone morphogenetic protein receptor type 1B)
- BMPR1A (bone morphogenetic protein receptor type 1A)
- SOSTDC1 (sclerostin domain containing 1)
